Organism: Mus musculus
Source: miEAA, GO Annotations indirect mature

microRNAs (5):
mmu-miR-1894-5p, mmu-miR-3473d, mmu-miR-375-3p, mmu-miR-505-5p, mmu-miR-674-5p

microRNA set: interleukin-12 receptor complex (GO:0042022)
